Organism: Homo sapiens
Source: Enrichr library Orphanet Augmented 2021
Set type: genes associated with a disease
Resource: http://www.orphadata.org/

Genes (101):
- ADGRE5 (adhesion G protein-coupled receptor E5)
- APOL3 (apolipoprotein L3)
- BCL3 (BCL3 transcription coactivator)
- BTN3A3 (butyrophilin subfamily 3 member A3)
- CASP1 (caspase 1)
- CASP4 (caspase 4)
- CASP8 (caspase 8)
- CCR5 (C-C motif chemokine receptor 5)
- CD68 (CD68 molecule)
- CTSS (cathepsin S)
- DDX60 (DExD/H-box helicase 60)
- DDX60L (DExD/H-box 60 like)
- DENND2D (DENN domain containing 2D)
- DHX58 (DExH-box helicase 58)
- DTX3L (deltex E3 ubiquitin ligase 3L)
- ELF1 (E74 like ETS transcription factor 1)
- ELF4 (E74 like ETS transcription factor 4)
- ERAP1 (endoplasmic reticulum aminopeptidase 1)
- GBP1 (guanylate binding protein 1)
- GBP2 (guanylate binding protein 2)
- GBP3 (guanylate binding protein 3)
- GBP5 (guanylate binding protein 5)
- GSDMD (gasdermin D)
- ICAM1 (intercellular adhesion molecule 1)
- IFI35 (interferon induced protein 35)
- IFIH1 (interferon induced with helicase C domain 1)
- IKBKE (inhibitor of nuclear factor kappa B kinase subunit epsilon)
- IL10RB (interleukin 10 receptor subunit beta)
- IL15RA (interleukin 15 receptor subunit alpha)
- IL4R (interleukin 4 receptor)
- IL7R (interleukin 7 receptor)
- IRAK4 (interleukin 1 receptor associated kinase 4)
- IRF1 (interferon regulatory factor 1)
- IRF2 (interferon regulatory factor 2)
- IRF9 (interferon regulatory factor 9)
- JAK1 (Janus kinase 1)
- LRP10 (LDL receptor related protein 10)
- MCL1 (MCL1 apoptosis regulator, BCL2 family member)
- MLKL (mixed lineage kinase domain like pseudokinase)
- MOB3C (MOB kinase activator 3C)
- MVP (major vault protein)
- MYD88 (MYD88 innate immune signal transduction adaptor)
- N4BP1 (NEDD4 binding protein 1)
- NECAP2 (NECAP endocytosis associated 2)
- NFKB1 (nuclear factor kappa B subunit 1)
- NFKB2 (nuclear factor kappa B subunit 2)
- NFKBIZ (NFKB inhibitor zeta)
- NLRC5 (NLR family CARD domain containing 5)
- NMI (N-myc and STAT interactor)
- NUMB (NUMB endocytic adaptor protein)
- OAS2 (2'-5'-oligoadenylate synthetase 2)
- OASL (2'-5'-oligoadenylate synthetase like)
- PARP12 (poly(ADP-ribose) polymerase family member 12)
- PARP14 (poly(ADP-ribose) polymerase family member 14)
- PARP4 (poly(ADP-ribose) polymerase family member 4)
- PARP9 (poly(ADP-ribose) polymerase family member 9)
- PHF11 (PHD finger protein 11)
- PTGER4 (prostaglandin E receptor 4)
- PTGES3P1 (prostaglandin E synthase 3 pseudogene 1)
- RAB27A (RAB27A, member RAS oncogene family)
- RELB (RELB proto-oncogene, NF-kB subunit)
- RIGI (RNA sensor RIG-I)
- RIPK1 (receptor interacting serine/threonine kinase 1)
- RIPK3 (receptor interacting serine/threonine kinase 3)
- RNF149 (ring finger protein 149)
- RTP4 (receptor transporter protein 4)
- SAMD9 (sterile alpha motif domain containing 9)
- SAMD9L (sterile alpha motif domain containing 9 like)
- SECTM1 (secreted and transmembrane 1)
- SERPINB1 (serpin family B member 1)
- SERPINB8 (serpin family B member 8)
- SLC8B1 (solute carrier family 8 member B1)
- SP100 (SP100 nuclear body protein)
- SP110 (SP110 nuclear body protein)
- SP140L (SP140 like nuclear body protein)
- SQOR (sulfide quinone oxidoreductase)
- STARD5 (StAR related lipid transfer domain containing 5)
- STAT1 (signal transducer and activator of transcription 1)
- STAT6 (signal transducer and activator of transcription 6)
- STK10 (serine/threonine kinase 10)
- STK38 (serine/threonine kinase 38)
- STX11 (syntaxin 11)
- TAP1 (transporter 1, ATP binding cassette subfamily B member)
- TAP2 (transporter 2, ATP binding cassette subfamily B member)
- TAPBPL (TAP binding protein like)
- TCIRG1 (T cell immune regulator 1, ATPase H+ transporting V0 subunit a3)
- TEP1 (telomerase associated protein 1)
- TGFBR2 (transforming growth factor beta receptor 2)
- TLR1 (toll like receptor 1)
- TNFAIP3 (TNF alpha induced protein 3)
- TNFSF10 (TNF superfamily member 10)
- TRADD (TNFRSF1A associated via death domain)
- TRIM21 (tripartite motif containing 21)
- TRIM25 (tripartite motif containing 25)
- TRIM34 (tripartite motif containing 34)
- TRIM38 (tripartite motif containing 38)
- TYMP (thymidine phosphorylase)
- VASP (vasodilator stimulated phosphoprotein)
- ZC3H12A (zinc finger CCCH-type containing 12A)
- ZFP36 (ZFP36 zinc finger CCCH-type)
- ZNFX1 (zinc finger NFX1-type containing 1)

Gene list: Immune dysregulation-inflammatory bowel disease-arthritis-recurrent infections-lymphopenia syndrome ORPHA:529977
